# spermatogenic failure 12

Organism: Drosophila melanogaster
Source: Alliance of Genome Resources disease annotations
Evidence codes: IEA electronic annotation

A spermatogenic failure that is characterized by autosomal dominant inheritance of azoospermia or severe oligoasthenoteratozoospermia and in some cases a Sertolic cell-only phenotype that has material basis in heterozygous mutation in the NANOS1 gene on chromosome 10q26.

Associated genes (1):
- nanos (nanos): implicated via orthology, IEA based on NANOS1 (Hsa)

Identifier: DOID:0070171
Synonyms: NANOS1-RELATED DISORDER; SPGF12
Parent terms: is a autosomal dominant disease; is a spermatogenic failure
